GO term: mannan endo-1,6-alpha-mannosidase activity
Species: Candida tropicalis MYA-3404
Database: Gene Ontology annotations
Description: Catalysis of the random hydrolysis of (1->6)-alpha-D-mannosidic linkages in unbranched (1->6)-mannans.
Identifier: GO:0008496
Synonyms: endo-alpha-D-mannosidase activity
Parent terms: is a alpha-mannosidase activity
Aspect: molecular function
Evidence codes: IEA electronic annotation

Genes annotated directly (2):
- DCW1 (putative mannan endo-1,6-alpha-mannosidase): enables, IEA
- DFG5 (putative mannan endo-1,6-alpha-mannosidase): enables, IEA
